# Thyroid Gland Follicular Adenoma

Organism: Homo sapiens
Source: Enrichr library DisGeNET
Set type: genes associated with a disease
Resource: https://www.disgenet.org

Genes (133):
PTEN, HMGA2, FCGBP, RAB7B, PRKAR1A, INPP4B, PPARG, LGALS16, MT1M, MIR191, BRAF, CSF2, DPEP1, NME1, ACTB, E2F1, HRAS, NCOA4, PLK1, LGALS13, CDKN2C, FSD1, ESR1, DCN, AMACR,
CHEK2, RAB7A, QPRT, PCNA, PAX8, TP53, PTGS2, NDRG2, FSD1L, RAB23, MIR146B, PIK3CG, ITGB2, MINPP1, CSNK1G2, MMP1, RAP1GAP, HT, PRDM2, APC, PDGFA, CDKN1B, RXRA, MMP9, DIO1,
FGFR2, CDKN1A, TPT1, HIF1A, SLC5A5, BSG, EPO, PIK3CD, MEN1, PRKACA, TWSG1, IGF1, IL1B, DIO2, CCND1, LGALS3, TERT, TNF, CPAP, BCL2, IL6, CXCL12, RASSF10, SSTR2, EPOR,
RASSF1, ADRB2, TPM3, HCAR3, PTGES2, NIBAN1, VEGFA, CXCL10, TFF3, CD68, CXCR4, IFNA2, KRAS, ENPP2, CCDC6, RAB5A, CREM, CCL15, MT1G, SRF, FOLH1, HPGD, MT-CO2, TPR, GH1,
TSHR, MSH3, MIR371A, NR4A1, ESR2, NTHL1, PIK3CA, TG, CCL2, F9, SPAG9, RASSF2, CCDC80, GNB3, ERBB2, AKT1, CXCL8, H2AX, TP53BP1, ECM1, TAS2R38, MIR373, THADA, TCF7L1, MIR142,
CAT, RET, CDKN2B, LTBR, PTCH1, HHEX, BRD4, PIK3CB
